microRNA: hsa-miR-670-5p
Species: Homo sapiens
Database: DIANA-TarBase v9

Targets supported by HITS-CLIP (97):
- AEN (apoptosis enhancing nuclease)
- ALCAM (activated leukocyte cell adhesion molecule)
- AP2B1 (adaptor related protein complex 2 subunit beta 1)
- ARHGAP18 (Rho GTPase activating protein 18)
- ARID3A (AT-rich interaction domain 3A)
- BPTF (bromodomain PHD finger transcription factor)
- BRD7 (bromodomain containing 7)
- BTAF1 (B-TFIID TATA-box binding protein associated factor 1)
- BTBD1 (BTB domain containing 1)
- C6orf47 (chromosome 6 open reading frame 47)
- CAPZA1 (capping actin protein of muscle Z-line subunit alpha 1)
- CDS2 (CDP-diacylglycerol synthase 2)
- CILK1 (ciliogenesis associated kinase 1)
- CLCN5 (Cl-/H+ antiporter 5)
- COL27A1 (collagen type XXVII alpha 1 chain)
- CREBBP (CREB binding lysine acetyltransferase)
- CSDE1 (cold shock domain containing E1)
- CTIF (cap binding complex dependent translation initiation factor)
- DHX9 (DExH-box helicase 9)
- DRAM2 (DNA damage regulated autophagy modulator 2)
- DST (dystonin)
- EIF4G2 (eukaryotic translation initiation factor 4 gamma 2)
- ENSG00000288640
- FAM114A1 (family with sequence similarity 114 member A1)
- FAT1 (FAT atypical cadherin 1)
- FBXO11 (F-box protein 11)
- FBXW4 (F-box and WD repeat domain containing 4)
- FMR1 (fragile X messenger ribonucleoprotein 1)
- GTF3C5 (general transcription factor IIIC subunit 5)
- HELZ2 (helicase with zinc finger 2)
- HERPUD1 (homocysteine inducible ER protein with ubiquitin like domain 1)
- HIPK3 (homeodomain interacting protein kinase 3)
- HNRNPUL1 (heterogeneous nuclear ribonucleoprotein U like 1)
- IFRD1 (interferon related developmental regulator 1)
- ILF2 (interleukin enhancer binding factor 2)
- INTS4 (integrator complex subunit 4)
- ITSN2 (intersectin 2)
- JAK1 (Janus kinase 1)
- JUN (Jun proto-oncogene, AP-1 transcription factor subunit)
- KIF21A (kinesin family member 21A)
- KLC2 (kinesin light chain 2)
- LANCL1 (LanC like glutathione S-transferase 1)
- LCLAT1 (lysocardiolipin acyltransferase 1)
- LONP1 (lon peptidase 1, mitochondrial)
- LPP (LIM domain containing preferred translocation partner in lipoma)
- LRRC10B (leucine rich repeat containing 10B)
- MARCHF7 (membrane associated ring-CH-type finger 7)
- MBOAT2 (membrane bound glycerophospholipid O-acyltransferase 2)
- MTR (5-methyltetrahydrofolate-homocysteine methyltransferase)
- MTRR (5-methyltetrahydrofolate-homocysteine methyltransferase reductase)
- MUC3A (mucin 3A, cell surface associated)
- MYO3A (myosin IIIA)
- NCOA6 (nuclear receptor coactivator 6)
- NFKBIZ (NFKB inhibitor zeta)
- NIPBL (NIPBL cohesin loading factor)
- NMT1 (N-myristoyltransferase 1)
- NSUN3 (NOP2/Sun RNA methyltransferase 3)
- PAM (peptidylglycine alpha-amidating monooxygenase)
- PAN2 (poly(A) specific ribonuclease subunit PAN2)
- PDK3 (pyruvate dehydrogenase kinase 3)
- PLK2 (polo like kinase 2)
- PLXNC1 (plexin C1)
- PPARA (peroxisome proliferator activated receptor alpha)
- PRRC2C (proline rich coiled-coil 2C)
- QKI (QKI, KH domain containing RNA binding)
- RAB11B (RAB11B, member RAS oncogene family)
- RAD54L2 (RAD54 like 2)
- RAP1GAP2 (RAP1 GTPase activating protein 2)
- RECQL5 (RecQ like helicase 5)
- REXO1 (RNA exonuclease 1 homolog)
- RGPD2 (RANBP2 like and GRIP domain containing 2)
- RIMBP2 (RIMS binding protein 2)
- RNF216 (ring finger protein 216)
- RPS19 (ribosomal protein S19)
- SBNO2 (strawberry notch homolog 2)
- SEC11C (SEC11 homolog C, signal peptidase complex subunit)
- SEC16A (SEC16 homolog A, endoplasmic reticulum export factor)
- SEC61A2 (SEC61 translocon subunit alpha 2)
- SLC67A2 (solute carrier family 67 member 2)
- SLC9A7 (solute carrier family 9 member A7)
- SPRYD3 (SPRY domain containing 3)
- SPTBN1 (spectrin beta, non-erythrocytic 1)
- STIM1 (stromal interaction molecule 1)
- STX3 (syntaxin 3)
- TMEM106B (transmembrane protein 106B)
- TMEM200A (transmembrane protein 200A)
- TMEM214 (transmembrane protein 214)
- TNIK (TRAF2 and NCK interacting kinase)
- TNPO2 (transportin 2)
- TRRAP (transformation/transcription domain associated protein)
- UBR4 (ubiquitin protein ligase E3 component n-recognin 4)
- VMP1 (vacuole membrane protein 1)
- VPS13D (vacuolar protein sorting 13 homolog D)
- YTHDF2 (YTH N6-methyladenosine RNA binding protein F2)
- YTHDF3 (YTH N6-methyladenosine RNA binding protein F3)
- YWHAB (tyrosine 3-monooxygenase/tryptophan 5-monooxygenase activation protein beta)
- ZNF280B (zinc finger protein 280B)
